CTSC (Homo sapiens): relations recorded in curated interaction databases

CTSC interacts with ADSL (BioGRID) [PMID 22863883]; ANKMY2 (BioGRID) [PMID 22863883]; ARIH1 (BioGRID) [PMID 22863883]; ARMC9 (BioGRID) [PMID 22863883]; CAPN1 (BIND/BioGRID/HPRD) [PMID 12358155]; CCP110 (IntAct) [PMID 35709258]; CCR1 (BioGRID) [PMID 33961781]; CD81 (BioGRID) [PMID 22939629]; CEP43 (IntAct/BioGRID) [PMID 26496610]; CST3 (BioGRID) [PMID 33961781]; CST6 (BioGRID) [PMID 33961781]; CST7 (IntAct) [PMID 18256700]; CSTA (BioGRID) [PMID 33961781]; CTSL (HPRD) [PMID 11327826]; DMWD (IntAct) [PMID 32814053]; ESPN (BioGRID) [PMID 33961781]; FBXO6 (BioGRID) [PMID 22268729, 32409323]; G3BP1 (IntAct/BioGRID) [PMID 26496610, 34901782]; GBA1 (BioGRID) [PMID 34644545]; HEATR6 (BioGRID) [PMID 35831314]; IGF2R (BioGRID) [PMID 33961781]; INS (BioGRID) [PMID 32457219]; MAPK8 (IntAct/BioGRID) [PMID 26496610]; MAX (BIND) [PMID 12808131]; MYC (BIND) [PMID 12808131].
CTSC interacts with NAPA (BioGRID) [PMID 35831314]; NHLRC2 (BioGRID) [PMID 30397336, 31594818]; POC5 (IntAct) [PMID 35709258]; PPDPF (BioGRID) [PMID 34975328]; RAB11FIP1 (BioGRID) [PMID 35831314]; RAD50 (BioGRID) [PMID 35831314]; RAF1 (BioGRID) [PMID 36244648]; RBM8A (IntAct/BioGRID) [PMID 26496610]; RNF4 (BioGRID) [PMID 29180619]; RPA1 (BioGRID) [PMID 35831314]; RPA2 (BioGRID) [PMID 35831314]; SAE1 (IntAct/BioGRID) [PMID 26496610]; SGO1 (IntAct/BioGRID) [PMID 26496610]; SPRED1 (IntAct) [PMID 32814053]; TAF1 (BIND) [PMID 12808131]; TBC1D16 (IntAct/BioGRID) [PMID 26496610]; TGOLN2 (BioGRID) [PMID 35696571]; TIPRL (BioGRID) [PMID 35831314]; TMEM106B (BioGRID) [PMID 33545068]; TMEM192 (BioGRID) [PMID 33545068]; TRIM67 (BioGRID) [PMID 36215168]; UBA2 (BioGRID) [PMID 22863883]; USP2-AS1 (BioGRID) [PMID 36359803]; VCP (BioGRID) [PMID 35562734]; WFDC9 (IntAct/BioGRID) [PMID 28514442, 33961781].
CTSC interacts with XRN2 (BioGRID) [PMID 15231747]; YAP1 (BioGRID) [PMID 26933062]; ZRANB1 (BioGRID) [PMID 35944360].